# Benzphetamine

Organism: Homo sapiens
Source: Harmonizome dataset HMDB Metabolites of Enzymes
Set type: metabolite
Association: protein-metabolite associations by manual literature curation
Measurement: association by literature curation

Dextroamphetamine in which the the hydrogens attached to the amino group are substituted by a methyl and a benzyl group. A sympathomimetic agent with properties similar to dextroamphetamine, it is used as its hydrochloride salt in the treatment of obesity. (Chemical Entities of Biological Interest Ontology, CHEBI_3044)

Genes (7):
POR, CYP2B6, SLC6A3, SLC18A2, ADRA2A, ADRA1A, CYP3A4

Link: http://www.hmdb.ca/metabolites/HMDB15003
